# SK-N-FI

Organism: Homo sapiens
Source: Enrichr library DepMap WG CRISPR Screens Broad CellLines 2019
Set type: genes whose CRISPR knockout reduces the fitness of a cancer cell line
Resource: https://depmap.org/

Genes (383):
POLR1G, CIT, PGLS, DARS2, FBXO28, MSRB1, KIF2C, TM7SF2, NAGLU, LRRC75A, PGPEP1, FANCG, DNM1, POLG, AKAP8L, CDC42SE1, FOXD3, PTOV1, MRPL23, EFNA2, RAB3A, UBIAD1, PCDHB15, STAMBP, DTD2,
STRA13, SAP130, RNASEH2A, MOGS, MRPL51, LURAP1, WDR54, CTU1, MED27, STX10, TRAPPC6A, ASB6, DDN, SPRING1, FKBP8, EXTL1, RPUSD4, RRAGD, WDR83OS, VWA1, LDLR, CIAO2A, DPH1, H2BC21, TMEM240,
PACSIN3, BHLHA15, KNTC1, ELP4, TFAP4, HNRNPA0, ZNF714, CDK12, CDKL2, DGCR6L, CAND1, TAF13, PTDSS1, TBL1XR1, ASS1, ZBTB7A, CALR, C16orf86, BTBD17, KHDC4, ANKRD24, ARMH1, CYP4F11, POC1A, MAP2K2,
PDCD6IP, RET, MED24, RAVER2, OR4N2, SLC16A5, SCAF8, ATXN10, PRKCSH, LARP1, APC, TYMS, PPIAL4G, LIN54, KIF20B, TWF1, ACOT12, POTEI, COA6, AAAS, BOLA2, CEP152, ACTR5, FCGR1BP, MRPL22,
CNIH1, SEMA6B, HEXIM1, SCNM1, CAMLG, GTSE1, CAMKK2, CLK2, CAPN1, RBM4, NIPBL, PIK3CA, ARID4B, BCL2L2, FBN3, SLC1A5, CEACAM6, USP18, RAB18, ZNF335, ANP32E, MAP2K7, WDR48, EBI3, GOLPH3L,
FMNL1, SRRD, REEP5, PRX, SGPP1, MDP1, HSD11B1L, CCDC144NL, RHOC, VKORC1L1, NDUFA13, ZMIZ1, MGAT2, RGPD2, STRN3, MAP1LC3B, ZMYM4, PLTP, PDE8B, TBC1D22B, NDUFAF1, VDAC1, PIGT, METTL23, OST4,
H2BC18, ATP13A1, NSUN4, DACT3, PIGM, RBM18, ANKLE1, SLC22A17, HOXD13, LIMS1, OVGP1, MPND, RABAC1, ELOVL1, TSC22D2, MINDY1, CEBPA, PXMP2, MINDY2, LTBP3, EGLN2, MRPL1, MYO18A, LIN52, BTF3,
LINC02875, UBE2T, RARRES2, AKR7A3, CKS1B, ABHD17A, SLC4A5, CBFB, TNFRSF8, TP53I3, GATC, STN1, BRMS1, JAK3, C8G, LTB4R2, UCHL5, SLIRP, FEM1A, SMAGP, CCDC74B, THEM5, NRBF2, CEP55, YPEL3,
DNAJB1, DOCK6, TUBD1, PRR22, ZFR, NPM3, GATAD2A, XRCC1, SP1, RPIA, IRS2, TRIR, ASH2L, DPH2, STK39, FOXC2, NDUFS7, FANCF, CENPL, UBE2Q1, LLPH, C11orf68, CENPS, ADSS2, ASPSCR1,
GPI, TRIM46, SEPTIN2, PACS2, PSME2, B4GALT3, CCNT1, PROCA1, SIVA1, MT2A, GTF2H2, PLPPR5, IGSF3, CCDC43, TADA1, VAC14, EAPP, PUM1, KLHDC8A, KRTDAP, AKIRIN1, SIMC1, ZNF367, FAAP20, SLC35C1,
FSAF1, TBP, PRAMEF5, EP300, SAMD4A, GLRX3, NMRK2, CDH26, CDK5RAP2, FANCI, OR4A47, CABP4, CTXN1, EXOC2, MIDN, COQ7, FANCA, RBX1, ASPM, RELL2, LYSMD1, GTF2I, KCTD10, C19orf25, PCED1B,
GIPC3, NEMF, TMX1, RTN3, CATSPERD, CLPS, CENPP, SCAF11, NOL3, SLC31A1, SCRN2, GCSH, OR7G2, ARMC5, TAF12, ZNF593, NPIPA5, SMARCA4, LDB1, DDX19B, WDR83, CPAP, SCRT1, MICOS13, MYDGF,
UPK1A, CCDC78, AGBL4, DDA1, TRIM49C, RC3H1, WDR88, PPP2R2A, TVP23C, TAF4, LENG1, TPM4, ELOF1, ABCG1, PIGB, AP4S1, PYURF, MYCN, UBE2C, EIF3J, ZNF675, HS6ST1, ATP5PB, MAPKAP1, PDCL,
KEAP1, H3C11, LPAR2, ACOT4, FANCL, SAFB, NBPF15, NABP2, H2AC18, MAD2L1BP, PLIN4, KRTCAP2, PEF1, CBLN1, OSBP, LMNB1, APC2, ADNP, H2BC3, ATP1B3, FLT3LG, KLHL3, SACK1E, NISCH, C17orf58,
OR1E2, RAC3, TRMT6, FANCM, CDRT15P3, GON4L, RXRG, MYEOV, ISL1, KCNA10, DMRTA2, SNRPA, CR1L, MYCBP, NFYA, BRD8, GABPB1, GATA3, ATMIN, SYT15, PI15, CLCC1, ISYNA1, NDUFS8, SSBP4,
RNF212B, DOLPP1, B3GNT3, CENPF, PHKG1, UBE2Q2P16, COA5, PRP4K
